# GPCRs class A rhodopsin like

Organism: Rattus norvegicus
Source: Wikipathways, Enrichment Map gene sets

Genes (191):
Cysltr2, Hrh3, Gpr27, Aplnr, Chrm1, Galr2, Cxcr4, Gpr174, Oprd1, Mc2r, Htr1d, Ffar1, Lpar4, P2ry13, Cnr1, Gpr15, Or10a4, Drd4, Nmur2, Cxcr1, Hcrtr1, Lpar5, Rrh, Galr3, Drd1,
Sstr2, Cnr2, F2rl3, P2ry12, Or5i1, Gpr17, Ccr9, Sstr1, Mc3r, Ccr10, Adora3, Adora2a, Ccr5, Opn3, Or5ap2b, Ccr6, Adrb1, Ackr2, Adora2b, Sstr4, Chrm4, Htr1f, Fshr, Fpr3, Gpr18,
Ntsr2, Ghsr, Ccr2, C3ar1, Htr2a, Oprk1, Brs3, Or10a5, Ptafr, Gpr39, Mtnr1a, Gpr37l1, Or13c7d, Gpr50, Ptgdr2, Opn1sw, Chrm3, Sstr5, F2rl1, Or3a1, Gpr19, Or2c1, Gper1, Gpr25, Rgr,
Fpr2, Cysltr1, Or2f1, P2ry6, C5ar2, Ptger2, Or1e1c, Ccr7, Gpr173, Or7a36, Npbwr1, Gpr22, Gpr37, F2r, Htr6, Oprl1, Bdkrb2, Npy2r, P2ry1, Gpr6, Adra2b, Nmbr, Gpr65, Or2t1, Ednra,
Grpr, Or3a1e, Sucnr1, Mc4r, Ptgfr, Adrb3, Hrh1, Agtr2, Agtr1a, Adra1d, Chrm5, P2ry14, Ntsr1, Oxtr, Or2b2, Or6a2, Ffar3, Opn4, Or1e1, Ptgdr, Tbxa2r, Oprm1, Gpr4, Gpr75, Htr7,
Gpr63, Adra2a, Avpr1b, Htr2c, Ackr4, Ptgir, Drd5, Galr1, Lhcgr, Fpr1, Adra1b, Prlhr, Ednrb, Cmklr1, Or10j27, Mchr1, Or7a44, Or2j3, Rho, Or2h2, Chrm2, Cckbr, Ptger3, Or5v1b, Htr5a,
Ccr3, P2ry2, Mas1, P2ry10, Npy1r, Sstr3, Or2h1, Ptger1, Adra1a, F2rl2, Mc5r, Or7c70, Gpr161, Ptger4, Or11a4, Npy4r, Gpr171, Npffr2, Or6b1, Adra2c, Htr1a, Adora1, Gpr12, Ffar2, Or2f2,
Npy5r, Gpr21, Gpr85, Or2w1, Bdkrb1, Or14j1, Cckar, Hcar1, Or2ag1, Npffr1, Gpr3, Lpar6, Xcr1, Gpr68, Drd3, Htr4

Identifier: WP473
